Compound: BU08028
Species: Homo sapiens
Database: DGIdb

Targets (4):
- OPRK1 (opioid receptor kappa 1): agonist; GuideToPharmacology
- OPRL1 (opioid related nociceptin receptor 1): agonist; GuideToPharmacology
- OPRM1 (opioid receptor mu 1): agonist; GuideToPharmacology
- OPRD1 (opioid receptor delta 1): agonist; GuideToPharmacology
